Organism: Homo sapiens
Source: LncTarD

Positively regulated targets (1):
- RB1CC1 (RB1 inducible coiled-coil 1): Chronic pancreatitis, ceRNA(miR-141), fibrotic(+); PMID 34697288

Negatively regulated targets (1):
- MIR15A (microRNA 15a): Idiopathic pulmonary fibrosis, sponge, cell proliferation(+);cell migration(+);cell differentiation(+); PMID 31273058

Regulator (lncRNA or gene): PFAR
